Organism: Homo sapiens
Source: Enrichr library Virus-Host PPI P-HIPSTer 2020
Set type: human proteins that interact, or are predicted to interact, with a virus or viral protein
Resource: http://phipster.org/

Genes (19):
- ATM (ATM serine/threonine kinase)
- SRC (SRC proto-oncogene, non-receptor tyrosine kinase)
- STAT3 (signal transducer and activator of transcription 3)
- BRCA1 (BRCA1 DNA repair associated)
- MSN (moesin)
- UBC (ubiquitin C)
- BAG3 (BAG cochaperone 3)
- GRB2 (growth factor receptor bound protein 2)
- CTNNB1 (catenin beta 1)
- ESR1 (estrogen receptor 1)
- YWHAQ (tyrosine 3-monooxygenase/tryptophan 5-monooxygenase activation protein theta)
- HSPA8 (heat shock protein family A (Hsp70) member 8)
- YWHAZ (tyrosine 3-monooxygenase/tryptophan 5-monooxygenase activation protein zeta)
- APP (amyloid beta precursor protein)
- EP300 (EP300 lysine acetyltransferase)
- STAT1 (signal transducer and activator of transcription 1)
- YWHAE (tyrosine 3-monooxygenase/tryptophan 5-monooxygenase activation protein epsilon)
- HSPA4 (heat shock protein family A (Hsp70) member 4)
- HSPA5 (heat shock protein family A (Hsp70) member 5)

Gene set: Human mastadenovirus F capsid protein precursor pIIIa (gene: L1)
